# ZSCAN30 (zinc finger and SCAN domain containing 30)

Organism: Homo sapiens
Source: ChEA3 tissue library, lung
Content: genes co-expressed with the factor in samples of this tissue

Co-expressed genes (300):
ZNF471, UNC80, HTN1, CCDC125, TMEM182, TMEM212, FAM228B, AL023806.1, ADAMTSL3, PCDHA4, ASB3, PGM5P2, KIAA1328, GADL1, ZC3H11D, SULT1B1, CFAP69, MYLK3, ACOT11, RDH16, KPNA5, ZNF519, MIPOL1, CCDC122, C4BPB,
MTRFR, L2HGDH, CCDC169, APOL4, ERVW-1, TBC1D8B, CLN5, POTEC, LDHAL6CP, RP11-153M7.3, KCNB1, FSIP2, EYS, ABCC9, CYSLTR1, RASEF, CYB5R4, FAM241A, BLOC1S6, STK33, REXO1L1P, OPHN1, PARP15, WTIP, CYP46A1,
ODF2L, MYORG, CECR7, RP11-10O17.1, GLIPR1L2, INTU, DPY19L2P2, GSG1, TBC1D32, TMEM45A, SRD5A1, RP11-536C10.3, MAB21L3, ZNF670-ZNF695, ORC4, SPTLC3, EPPIN, CYB5R5, AP002962.1, RP1-76C18.1, FRK, ACSM2A, RP11-308D16.2, ATP9B, HERC2P5,
HERC2P8, LRRTM4, ATP10B, FBXO15, NXNL2, ZNF493, C4orf36, MED9, EFCAB3, ZNF37BP, GNRHR2, STK3, CFAP54, PACRGL, MGAT4C, FGF13, WDPCP, TCTN1, NEDD4, LINC02898, AC008072.1, OR4A14P, INO80C, UTS2B, SHC4,
IGFL4, NOPCHAP1, ALG11, FAM47E, BBS5, SPINK9, HTRA4, B4GALNT2, CYP3A5, FTO, CAPS2, ZNF562, XKR9, RP11-47I22.4, USP33, SPP2, CES3, HTN3, SLC22A25, PPIP5K2, RP11-526A4.1, ANKRD20A3P, CRYBB2P1, RP11-402K9.1, C15orf40,
CCDC30, RP11-192H23.4, UGT8, CT476828.20, RGMA, RPS6KA5, LCLAT1, SLCO1A2, NEGR1, KLHL33, PEAK1, ABCA9, RPAP2, SCD5, CT476828.21, CT476828.5, RP11-307A17.2, ZNF445, MCF2L2, SLC35E3, ADAM32, EFCAB6, ANKRD20A8P, METTL21A, TEX9,
DYNAP, DUX4L19, MROH7, GYG2P1, FAM221A, SKINT1L, CCDC144A, RP11-74M13.4, REDIC1, RP11-749H20.3, SCART1, HELB, SLC38A9, TECRL, C2CD3, ASTN2, CHP2, TCAF2, STARD8, MORC4, SHISA9, RP11-432M8.5, RP11-9J18.1, FOXD4L5, COL28A1,
ROCK1P1, DDHD1, SPATA6L, CCDC90B, RP5-1000K24.2, DUX4L26, PATE4, PGBD2, GTF2IP13, GOLGA8F, RP1L1, CACNB4, AKR1B15, ZKSCAN3, ZNF788P, PCSK5, ASPA, TOGARAM2, USP17L11, NIBAN3, TTC34, NFX1, TBC1D29P, TTC7B, ATXN3,
SHPRH, ZNF780A, TPH2, REV3L, AC008565.1, HHLA1, AC009299.4, ADH4, ZNF480, ZNF705G, EPB41L4A, KLF8, HLA-L, DNTTIP2, PUS7L, CDC27P1, UGGT2, ZNF793, RP5-1063M23.3, SERPINA10, NME7, AC073333.1, GSTM2, DELEC1, ZNF429,
DNM1P51, FERRY3, USP6, GALR1, KCNE4, ALPK1, SFT2D2, KIR3DX1, CFAP92, DNAH8, LRTM3, CTD-2554C21.2, RGSL1, SLC14A2, FAM90A24, TCP10L3, RILPL2, USH2A, KCNV1, FAM135B, OPRM1, CCDC148, CDC27P3, RPL3L, ZNF280D,
SZT2, KIAA2012, OR11A1, NAV3, ACSM2B, KATNAL2, FAM120C, DUX4L25, SLC22A8, RP11-484L7.2, ABHD12B, SOD2, ZNF506, SLC9A4, HERC2P4, GRAMD4P7, MTCO1P1, FGGY, THUMPD1, ZDHHC15, ABCC12, TEX35, MTO1, PDE6A, SULT1C5P,
RP11-203I2.2, AC008132.13, GOLGA6A, DNAJC10, ANKRD30BP2, AGO3, RP11-726G1.1, AL136097.1, FER, PDE12, OR7E94P, GABRG3, ANKLE1, SCRN3, ANKRD36BP2, TIGD1, ZNF667, RAD51D, GRIN2B, FAM153B, LPA, XKR4, MTARC1, CA5A, PDZD9
